GOBP_POSTSYNAPTIC_CYTOSKELETON_ORGANIZATION
Mus musculus, MSigDB 2026.2.Mm, GO biological process

postsynaptic cytoskeleton organization

Exact source: GO:0099188

Members (35):
Nos1ap, Sh3gl2, Frmpd4, Camk2b, Srcin1, Arf1, Wasl, Acte1, Actg1, Arhgef7, Wasf2, Rock2, Farp1, Rac1, Ppp1r9a, Sipa1l1, Actbl2, Actb, Adgrb1, Cit, Ina, Ezr, Actr3, Dbn1, Enah,
Nefh, Actn4, Nefl, Myh10, Cpne6, Dbnl, Kif2c, Actn2, Rac3, Abi2
